GO term: translation release factor activity, codon specific
Species: Pseudomonas aeruginosa PAO1
Database: Gene Ontology annotations
Description: A translation release factor that is specific for one or more particular termination codons; acts at the ribosomal A-site and require polypeptidyl-tRNA at the P-site.
Identifier: GO:0016149
Parent terms: is a translation release factor activity
Aspect: molecular function
Evidence codes: IBA biological aspect of ancestor; IEA electronic annotation

Genes annotated directly (3):
- prfA (peptide chain release factor 1): enables, IEA
- prfB (peptide chain release factor 1): enables, IEA; IBA
- prfC (peptide chain release factor 3): enables, IEA
